Organism: Homo sapiens
Source: Enrichr library DisGeNET
Set type: genes associated with a disease
Resource: https://www.disgenet.org

Genes (11):
- OXT (oxytocin/neurophysin I prepropeptide)
- AVP (arginine vasopressin)
- ADA (adenosine deaminase)
- EDN1 (endothelin 1)
- HPRT1 (hypoxanthine phosphoribosyltransferase 1)
- NEU1 (neuraminidase 1)
- GHRH (growth hormone releasing hormone)
- CTSA (cathepsin A)
- NT5C2 (5'-nucleotidase, cytosolic II)
- GLB1 (galactosidase beta 1)
- ELF3 (E74 like ETS transcription factor 3)

Gene set: GALACTOSIALIDOSIS
